GO term: cellular response to freezing
Species: Arabidopsis thaliana
Database: Gene Ontology annotations
Description: Any process that results in a change in state or activity of a cell (in terms of movement, secretion, enzyme production, gene expression, etc.) as a result of a freezing stimulus, temperatures below 0 degrees Celsius.
Identifier: GO:0071497
Parent terms: is a response to freezing; is a cellular response to cold
Aspect: biological process
Evidence codes: IEP expression pattern; IMP mutant phenotype

Genes annotated directly (3):
- Rap2.6L (uncharacterized protein): acts upstream of or within, IEP PMID:21069430
- AT3G55580 (Regulator of chromosome condensation (RCC1) family protein): acts upstream of or within, IMP PMID:26393916
- DREB26 (Integrase-type DNA-binding superfamily protein): acts upstream of or within, IEP PMID:21069430
